Organism: Candida tropicalis MYA-3404
Source: Gene Ontology annotations
Aspect: molecular function
Evidence codes: IEA electronic annotation

Genes annotated directly: enables, IEA (7):
- CTRG_00327 (uncharacterized protein)
- CTRG_00413 (uncharacterized protein)
- CTRG_01219 (uncharacterized protein)
- CTRG_02098 (uncharacterized protein)
- CTRG_04819 (uncharacterized protein)
- CTRG_05908 (uncharacterized protein)
- OFD1 (oxidative DNA demethylase)

Further genes annotated to more specific terms (2):
CTRG_04972, CTRG_05994

GO term: 2-oxoglutarate-dependent dioxygenase activity
Catalysis of the reaction: A + 2-oxoglutarate + O2 = B + succinate + CO2. This is an oxidation-reduction (redox) reaction in which hydrogen or electrons are transferred from 2-oxoglutarate and one other donor, and one atom of oxygen is incorporated into each donor.
Identifier: GO:0016706
Synonyms: 2-oxoglutarate dioxygenase activity; oxidoreductase activity, acting on paired donors, with incorporation or reduction of molecular oxygen, 2-oxoglutarate as one donor, and incorporation of one atom each of oxygen into both donors
Parent terms: is a oxidoreductase activity, acting on paired donors, with incorporation or reduction of molecular oxygen; is a dioxygenase activity
Child terms with annotated genes: gamma-butyrobetaine dioxygenase activity (1); trimethyllysine dioxygenase activity (1)
